high-affinity potassium ion transmembrane transporter activity
Nakaseomyces glabratus CBS 138, Gene Ontology annotations

Enables the transfer of potassium ions from one side of a membrane to the other. In high-affinity transport the transporter is able to bind the solute even if it is only present at very low concentrations.

Identifier: GO:0140107
Parent terms: is a potassium ion transmembrane transporter activity
Aspect: molecular function
Evidence codes: IEA electronic annotation

Genes annotated directly (1):
- TRK1 (Trk1p): enables, IEA
